Organism: Mus musculus
Source: Enrichr library Allen Brain Atlas
Set type: genes expressed above or below the brain average in a brain structure
Resource: http://www.brain-map.org/

Up-regulated or higher (301):
Ndufb9 Snrnp35 Prkag2 Ssbp3 Rnase11 Kremen1 TAS2R10 Thsd7b Mmp17 Wwox Prpf18 Hivep1 Chsy3 Jup Gtf3c1 Sox8 Ccl5 Slc25a22 Adgrf1 Sulf2 C4ORF46 C14ORF80 Cxcr4 Ntaq1 Kcnip3
Aamp Pnrc1 Rai14 Nsd3 Rab22a Ptp4a1 Ptgs1 Fam163b Dusp7 Doc2a Rnase12 Prickle1 Cpe Nmt1 Psmb6 Mmp16 Pik3r1 Mefv Dyrk2 Csgalnact1 Slc2a3 Ccdc134 Satb2 Khdrbs3 Sfxn3
Tcerg1l Adnp Mtpn Rgs11 Col23a1 Nptx1 Rpl5 Cdh18 Hspa2 Col6a2 Samd12 Sgtb Rell1 Gata2 Slc25a34 Rps6kl1 Hspa4 Uxt Otoa Epn2 Fxyd7 Pex7 Slc7a4 Ppfia3 Crisp1
Fam131b Fgf17 Inppl1 Uap1 Cldn12 Cdk13 Col12a1 Aldh1b1 Ccdc12 Fmn2 Chst3 Septin7 Frmpd4 Prnp Rnasel Polr1c Bmp3 Gli1 Psmd1 Septin3 Grm3 Sec24c Fam124a Arhgap44 Adamts16
Hoxd4 Slc35b1 Ocel1 Serinc2 Pcdhb2 Tmem50a Csnk2a1 Rasal1 Imp4 Fam13c Pef1 Isg20l2 Ahr Hk1 C19ORF57 Prss35 Syt7 Fads2 Cemip2 Cwh43 Slc6a13 Slc49a4 Rpl7l1 Ywhae Adamts18
Asb7 Tbr1 Htatip2 Sla Col6a6 Tbc1d22b Srr Phka1 Far1 Atxn1 Nhp2 Ogfrl1 Raph1 Ypel1 Col5a1 Leng9 KIAA1462 Slc35f1 Tmem40 Tmem63c Ccn2 Ptp4a3 Actr6 Ropn1l Lsp1
Scn10a Sorcs3 Septin5 Ptges Ppid Ly6g6c Arhgap25 Wdr12 Dyrk1a Prss12 Pgpep1l Nmrk1 Nfatc1 Cnih2 Capn5 C8ORF34 Sgms1 Snw1 Ndst1 Satb1 Psmd2 Gng12 Bub1b Tmem74 Bace1
Krt80 Mlst8 Arf3 Slc4a10 Tsn Slc1a2 B3galt2 Gata1 Sema5b Tm4sf5 Psip1 Cdh11 Thbs2 Ide KIAA1217 Sdk2 Scg3 Arhgdia Hip1r Spock1 Ube2k Cnrip1 Igsf21 Ezh1 Ube2e2
Olfm1 Cplx3 Cntn1 Gtf3c6 Fancd2 Adam10 Tle4 Dnaaf10 Pclo Ppp2r1a Cd22 Bcar1 Dkk3 Syce2 Agpat4 Myl4 Smap1 Wdr1 Hs3st2 Tgfb1i1 Rab26 Sub1 Septin2 Ndufc2 Mfn2
Arhgap21 Spaca4 Itpk1 Tspan14 St3gal1 Rapgef1 Sigirr Gpr19 Cdon Tmem238 Zdhhc9 Lrp1b Svop Klb Pak5 Zfpm2 Fbln2 Cebpd Rasl11a Jam3 Fxyd5 Grm8 Lrfn2 Sema5a Galnt14
Dtwd2 Mettl3 Rprm Cic Kctd20 Dip2b Clic5 Slc39a11 Sgcz Pbld1 Gpr82 Reg4 Tsga10ip Apba2 Sim1 Dnttip1 Sec24d Tmem64 Treml2 Cpxcr1 Hnmt Nmral1 Rogdi Pde7a Mdga2
Pcdha12 Fosb Cd164 St6gal2 Wasf3 Atl1 Slc15a4 Chrna5 Foxm1 Spon1 Ephb6 Wnt10a Nsfl1c Cdk18 Grik3 Eea1 Col6a1 Ostm1 Herc4 Cbx5 Zfp488 Tbc1d24 Cdh2 Pigh Palm3
Zfp365

Down-regulated or lower (300):
Lrrc49, Naga, Slc6a14, Zup1, Eci2, Nell1, Tcea1, Slc9a3, Pacrgl, Tarm1, Prelp, Proc, Hdc, Sinhcaf, Shmt2, Kctd19, C1ORF228, Sdc4, Chlsn, Lctl, Dnai7, Fam180a, Kirrel2, Arhgap17, Nek3,
Catsperb, Prlr, Dera, Ciao1, Usp51, Fgd5, Lmod2, Tmem219, Ucn3, Drc11, Foxd3, Ccrl2, Apeh, Ube2f, Hapln2, Galnt1, Slc27a2, Socs6, Clec4n, Sft2d2, Esyt3, Nutf2, Sdcbp2, Card9, Prpf4,
Panx3, Cacna1s, Ldoc1, Elovl2, Sardh, Rilp, Gcat, Hsd17b1, Vmo1, Acap1, As3mt, C8b, Fktn, C1ql2, Rpl12, Smtnl2, Fmo4, Cd274, C14ORF37, Slc41a3, Ubqlnl, Agmat, Galc, DUSP13, Arfip1,
Ccdc63, Commd5, Ephx1, Tmprss11d, KIAA1522, Ltb4r1, Gpld1, Wfdc8, Atp8b3, Bmp6, Cd36, Itih5, Prrg4, Gins4, Nid2, Tstd1, Abcb4, Smc1b, Nr2e3, Nsun4, Ccdc27, Yipf6, SERHL2, Aebp1, Ccdc54,
Lim2, Cgn, Rab27a, Csnk1g3, Taf2, Sdhaf3, Orai1, C2ORF61, Trim28, Dpy19l4, Asf1b, Aldh9a1, Or56a4, Castor1, AKR1C4, Smo, Cby3, Plaat3, ZNF616, Tbrg4, Ppox, Mepe, CXORF65, Angpt2, Rab43,
Ppp1r3b, Gpr171, Upp2, Srgap1, Angpt1, Matn3, Zbbx, Jund, Nlrp5, Rpa2, Arhgap9, Nynrin, Gimap6, Zdhhc21, Plpp2, C3, Tmem41a, Rbpms2, Poc1b, Unc13d, Dse, Apobr, Lax1, Hmcn1, Slc26a6,
Tas2r142-ps5, Cldn10, Dynlt2b, Slc39a12, Col15a1, Ankrd16, Zfp37, Rbm47, Cdc45, Creb3l3, Ino80d, Patl2, Cubn, Tm4sf4, Rtl4, Ttll3, Hlcs, Atf3, Trim31, Pla2g7, Accs, Sox13, Rcl1, Pou2af1, Kcnj16,
Fign, Commd2, Kcne2, Mpp4, Cripto, Rcan3, Kptn, F10, She, Ercc6l, Rnase6, Adam2, Loxl4, Vars2, ZNF175, Pcbd1, Icam4, Tagln2, Prr5, Il7, Rnf185, Cldn16, Or52b2, Rnf115, Zc3h12c,
Gldn, Sycp3, Atp5mc1, Aadac, Tmem45b, Dmc1, Zfp521, Isl1, Mrpl35, Efemp2, Nup43, Dok7, Gucy2f, Krt8, Nudt6, Cox18, Cfi, Col5a3, Sectm1b, Rec8, Or51e1, Frg1, TAS2R13, Scnn1a, ZNF446,
Gpr141, Gbp4, Hsd11b2, Sdsl, Cd8b1, Prss41, Dhrs9, Lias, Pnpo, Orc3, Tmco4, Vdr, Ccn5, Faim, Mpped2, Pdss2, Manba, C4ORF50, Plac1, Inhbc, Tnfrsf11b, Gp6, Abcg8, Il2rb, Rab17,
UGT1A3, Sgpp1, Noto, Mgp, Tmem229a, Rbm11, Ddx60, Ugt3a1, Birc7, Fam178b, Or4m1, Tmem207, Ambn, L3mbtl3, Rreb1, Sla2, Gp2, Hspg2, Phactr2, Prmt7, Xkr8, Lrrc42, Cdh22, Pou4f3, Gjd4,
Gstm4, Or13d1, Ifnk, Pfkfb1, Treml1, Klrd1, Pla2g12a, Pkd2l1, Trabd, Map3k11, Adpgk, Tbc1d2b, Vwa5b1, Cpb1, Nhlrc1, Tns4, Pla2g4a, CCDC169-SOHLH2, Fbln1, C3ORF52, Mtbp, Tmprss6, Pard3, C6ORF15, Catsperg2

Gene list: Prelimbic area, layer 6b
